# decreased cardiac muscle relaxation

Organism: Mus musculus
Source: Mouse Genome Informatics, Mammalian Phenotype annotations of single-gene genotypes

inability or reduced ability of the cardiac/heart muscle to lengthen following contractions, often measured by dP/dt min

Genes whose perturbation gives this phenotype (5):
- Hrc (histidine rich calcium binding protein): Hrc<tm1.1Desa>/Hrc<tm1.1Desa> PMID:28859293
- Tnnc1 (troponin C, cardiac/slow skeletal): Tnnc1<tm1.1Jrpi>/Tnnc1<tm1.1Jrpi> PMID:26304555
- Micu2 (mitochondrial calcium uptake 2): Micu2<Gt(OST409343)Lex>/Micu2<Gt(OST409343)Lex> PMID:29073106
- Pkn1 (protein kinase N1): Pkn1<tm1Ajmc>/Pkn1<tm1Ajmc> PMID:29045568
- Nebl (nebulette): Nebl<tm1.1Epu>/Nebl<tm1.1Epu> PMID:33861145

Identifier: MP:0020419
Synonyms: decreased heart muscle relaxation; impaired cardiac muscle relaxation; impaired heart muscle relaxation
Parent terms: is a impaired muscle relaxation; is a abnormal cardiac muscle relaxation
